Organism: Homo sapiens
Source: Enrichr library ChEA 2022
Set type: target genes near binding peaks of a transcription factor in ChIP experiments
Resource: https://maayanlab.cloud/chea3/

Genes (1618):
AAK1, ABCA6, ABCA7, ABCA9, ABCB10, ABCB11, ABCC1, ABCC4, ABCC5, ABHD2, ABHD5, ABTB2, ACAD10, ACAT1, ACE2, ACHE, ACKR5, ACOT7, ACOT9, ACSF3, ACSL6, ACTB, ACTBL2, ACTN4, ACVR1,
ACVR1B, ACVRL1, ACYP2, ADAM11, ADAM19, ADAMTS14, ADAMTS3, ADAMTSL4, ADAT1, ADCK1, ADCY10, ADCY7, ADD1, ADD2, ADIG, ADIPOR1, ADNP, ADORA2B, ADRB2, AFF1, AGPAT3, AGPAT4, AHDC1, AHI1, AHNAK,
AKAP4, ALAS1, ALAS2, ALDH1A1, ALDH4A1, ALDH7A1, ALG14, ALKBH7, ALX4, AMFR, AMN1, AMOTL1, AMPD3, ANGPT1, ANK1, ANKFY1, ANKRD27, ANKRD46, ANKRD55, ANPEP, AP1M1, AP2A1, AP2S1, APBA2, APC,
APEX2, APIP, APOB, APTX, AQP1, AQP10, AQP8, AQP9, ARFGEF1, ARHGAP12, ARHGAP28, ARHGAP6, ARHGEF11, ARHGEF12, ARID1A, ARID3A, ARL15, ARL4D, ARL5A, ARL6IP1, ARL8B, ARRDC2, ART3, ARV1, ASAH1,
ASAH2, ASB1, ASB3, ASCC2, ASPRV1, ASTN2, ATF6, ATF7IP2, ATG4C, ATM, ATP11B, ATP1A1, ATP1B3, ATP2A2, ATP2B4, ATP6V0A2, ATP6V0E1, ATP6V0E2, ATP6V1F, ATP7B, ATP8A2, ATP8B2, AVEN, AVPR2, AXIN1,
B3GALNT2, B3GNT2, B3GNT8, BAHCC1, BARHL2, BATF, BBC3, BBOX1, BBS12, BCAR3, BCAS1, BCDIN3D, BCL2L1, BCL7B, BCOR, BDH1, BEST3, BEX4, BICD1, BIRC2, BLVRA, BLVRB, BMP2K, BMS1, BNIP3L,
BPGM, BRD3, BSDC1, BSG, BST2, BTG2, C1D, C1GALT1, C2CD2, CA1, CA14, CA8, CAB39, CACNA1A, CACNA1I, CACNA2D4, CALD1, CALM2, CALML3, CALML5, CAP1, CAPN2, CAPZA2, CASK, CASS4,
CAT, CAV2, CBFA2T3, CBS, CCDC12, CCDC125, CCDC136, CCDC88B, CCDC91, CCL25, CCL26, CCM2, CCND3, CCPG1, CCR9, CCRL2, CCT5, CCT6B, CD14, CD180, CD2AP, CD34, CD46, CD52, CD59,
CD82, CD83, CD8A, CD9, CD93, CDC14A, CDC42BPA, CDC42EP1, CDC42EP4, CDC42SE2, CDC5L, CDCA4, CDCP1, CDH1, CDH22, CDH4, CDK3, CDK5RAP1, CDKAL1, CDRT4, CDT1, CDYL, CEACAM16, CEACAM18, CEBPB,
CEBPE, CEP350, CEPT1, CERKL, CFAP263, CFB, CFLAR, CHCHD2, CHD1, CHPT1, CHRNA9, CHST11, CHST12, CHST2, CHST6, CHSY1, CILP, CIT, CITED4, CLASP1, CLCA1, CLCN3, CLCNKB, CLDN14, CLDN15,
CLDN23, CLDN3, CLEC16A, CLIC4, CLK3, CLN8, CLPB, CLUL1, CMAS, CMBL, CMIP, CMKLR1, CMPK2, CMYA5, CNKSR1, CNNM2, CNNM3, CNOT10, CNOT4, CNOT7, CNR1, CNTN5, CNTNAP1, COL18A1, COL1A1,
COL23A1, COL25A1, COL27A1, COL4A5, COL9A1, COMMD7, COPS5, COPZ1, CORO1C, CORO2A, COX4I2, COX7A2L, COX7C, COXFA4, CP, CPEB4, CPLX2, CPNE2, CPNE9, CPOX, CPSF1, CPSF4L, CR1L, CRB2, CREB3L1,
CREB3L2, CREBBP, CREM, CRIP1, CRISP3, CRISPLD2, CRTAM, CRTC1, CRYBA4, CRYM, CS, CSF1, CSF2, CSF3, CSPG4, CSPP1, CTBP2, CTNNBL1, CTR9, CTSB, CTTN, CTTNBP2, CUBN, CUX1, CXCL2,
CXXC5, CYB561, CYB5A, CYLD, CYP11A1, CYP26B1, CYP3A43, CYP3A5, CYTL1, DAB1, DAGLB, DAP, DAPK1, DAPK3, DAPP1, DCHS2, DCLRE1B, DCP1A, DCTN2, DCTN6, DDC, DDIT4, DDR1, DDX23, DEDD2,
DEFB132, DEGS1, DENND4A, DGUOK, DHCR24, DHH, DHRS13, DHRS3, DHRS7B, DHX35, DHX9, DLC1, DLD, DLG5, DMBX1, DMXL2, DNAH9, DNAI2, DNAJB2, DNAJB6, DNAJB8, DNAJC6, DNAJC9, DNALI1, DNHD1,
DOCK2, DOCK8, DOCK9, DOK2, DOK5, DOT1L, DPF1, DPF3, DPY19L3, DRC8, DSC3, DSN1, DTL, DUS3L, DUSP10, DUSP6, DYDC2, DYNC2LI1, DYRK1A, E2F2, E2F3, EBP, ECE1, EDARADD, EDEM1,
EDN1, EEA1, EED, EEF1A1, EEF2K, EEIG1, EEIG2, EFHC2, EFHD2, EFNA3, EGFL8, EGLN3, EHBP1L1, EHD1, EHF, EI24, EIF2S2, ELF3, ELL2, ELMO1, ELOVL1, ELOVL5, ELOVL6, EMID1, EMILIN2,
EN1, ENDOD1, ENG, ENOX2, ENTPD4, EPAS1, EPB41, EPB41L1, EPB42, EPHA2, EPHB4, EPHX2, EPM2AIP1, EPN1, EPS15, ERC1, ERCC1, ERCC6, ERGIC1, ERMAP, ERMN, ETV3, EVI5, EXOC6B, EXOSC7,
EXOSC9, EXPH5, EYA2, EZH1, EZR, F11R, F3, F8A3, FABP6, FADS2, FADS3, FAHD1, FAM110A, FAM117A, FAM171A1, FAM178B, FAM181B, FAM20B, FAM32A, FAM76B, FARS2, FBL, FBLN2, FBN1, FBXL13,
FBXL17, FBXO6, FBXW2, FCRL5, FECH, FEN1, FER1L6, FGD2, FGD6, FGF3, FGF5, FGFR3, FHL2, FHL3, FICD, FIGNL1, FIS1, FKBP8, FKBPL, FLNC, FLT1, FLVCR1, FN1, FNBP1L, FNTB,
FOS, FOSL2, FOXK2, FOXN1, FOXN2, FOXN3, FOXO3, FPR3, FRMD4A, FRYL, FSCN1, FSD2, FTH1, FUBP3, FURIN, FUT2, FUT8, FYN, FZD1, FZR1, G6PC2, GABBR2, GABRG3, GAD2, GADD45A,
GADD45G, GALC, GALM, GALNT10, GALNT12, GALNT2, GALNT5, GALNT6, GAPVD1, GAS2L1, GATA1, GATA2, GATA5, GATA6, GC, GCNT2, GDF15, GDF2, GDPD5, GFI1, GFI1B, GJC2, GLB1, GLP1R, GLUL,
GMPR, GNA12, GNA15, GNB1, GNL1, GNPAT, GNS, GOLGA4, GOLIM4, GOLT1A, GOT2, GP6, GP9, GPI, GPN2, GPR137, GPR35, GPR37L1, GPR39, GPRIN1, GPX1, GPX7, GRAMD4, GRAP2, GRIN3A,
GRIP1, GRK6, GRK7, GRPEL1, GSDMC, GSR, GUCA1B, GYPC, GZMM, HAPLN2, HBD, HBE1, HBS1L, HDAC11, HDC, HDDC2, HDGF, HDHD3, HEMGN, HEPH, HEPHL1, HERC1, HES1, HHEX, HINT1,
HIP1, HIVEP1, HK1, HK2, HLA-E, HLF, HLTF, HLX, HMBOX1, HMBS, HMCN1, HMG20B, HMGB2, HMGCS1, HMGN2, HMX3, HNMT, HNRNPF, HNRNPL, HOMEZ, HOXB1, HOXB2, HOXC12, HPCAL1, HPCAL4,
HPD, HPGD, HPS1, HPSE2, HS3ST3A1, HS3ST4, HSD17B12, HSF5, HSPA13, HSPG2, HTR1F, HTR4, HTRA2, HTT, ICA1, ICAM2, ICAM5, ID1, ID4, IDH2, IER2, IER3, IER5, IFNGR2, IFT122,
IFT70A, IGF2BP3, IGSF10, IGSF3, IKBKE, IKZF1, IL10, IL12RB2, IL13, IL15RA, IL16, IL18BP, IL18R1, IL18RAP, IL1R1, IL20, IL33R, IL4, IL6, IMMP2L, IMMT, IMPA2, INHA, INO80C, INPP4A,
INPP5D, INTU, IPO8, IQGAP2, IQSEC1, IQSEC2, IRF2BP2, ITGA2B, ITGA8, ITLN2, ITPR1, ITPRIP, ITSN1, ITSN2, IVNS1ABP, JARID2, JUN, JUNB, JUP, KCND2, KCNG3, KCNH2, KCNK1, KCNQ4, KCTD20,
KEL, KIAA0319L, KIAA0513, KIAA1614, KIAA2013, KIDINS220, KIF13A, KIF14, KIF19, KIF26A, KIF26B, KIF2A, KIF2C, KIF3B, KIF5A, KLC2, KLF1, KLF2, KLF3, KLF4, KLF6, KLF9, KLHDC7A, KLHL18, KNCN,
KPNA6, KRCC1, KRT10, KRT19, KRT2, KRT3, KRT8, KSR1, L1CAM, LACTB, LAMB1, LAPTM5, LARP1, LASP1, LAT, LBH, LBR, LCA5, LDB1, LEF1, LEPR, LGALS7, LGI2, LGR5, LHFPL2,
LHPP, LHX2, LIMD1, LIMD2, LIMK2, LIMS1, LINGO1, LIPA, LIPC, LMO2, LMX1B, LONRF2, LOXL4, LPGAT1, LPIN1, LRFN2, LRGUK, LRP2, LRP6, LRRC10, LRRC2, LRRC4C, LRRC7, LRRC8B, LRRC8D,
LRRN2, LSM11, LTBP1, LTV1, LUC7L2, LYL1, LYN, LYZL1, LYZL2, LYZL4, LZTFL1, MACF1, MAD2L1BP, MAF, MAFK, MAGEA8, MAGEF1, MAGI1, MAML2, MAN1A1, MAN2A1, MAN2A2, MAN2B1, MAP1B, MAP1LC3B2,
MAP2K3, MAP3K14, MAP3K2, MAP3K4, MAP3K5, MAP3K8, MAPK13, MAPKAPK2, MAPRE3, MARK3, MARK4, MAS1L, MAT1A, MAT2A, MBIP, MBOAT1, MBOAT7, MCC, MCM3, MCPH1, MDH1, MDM4, MED13L, MEF2C, MEF2D,
MEIS1, MEX3B, MFAP3L, MFN1, MFN2, MFSD1, MGAT3, MGAT5, MICAL2, MICALL2, MID1, MID1IP1, MIER3, MIF4GD, MITF, MKRN1, MLLT1, MLXIPL, MMD, MME, MMP2, MN1, MNDA, MOCOS, MOCS1,
MORC3, MORN3, MOSPD1, MPHOSPH9, MPPE1, MPZL3, MRAP2, MRGPRE, MRM1, MRO, MRPL27, MRPL32, MRPL35, MRPL37, MTHFD1L, MTHFR, MTMR12, MTMR2, MTRR, MTSS1, MXI1, MYB, MYBL2, MYD88, MYH10,
MYH9, MYL4, MYLIP, MYNN, MYO16, MYO18A, MYO1A, MYO1C, MYO1D, MYO3B, MYT1, NAF1, NAPEPLD, NARF, NAV2, NBEAL2, NCKAP1, NCOA4, NCOA7, NDST1, NDUFV2, NEBL, NEK2, NEK6, NEK7,
NEK8, NFAM1, NFATC1, NFATC2, NFE2, NFIA, NFIB, NFIC, NFYB, NHSL3, NIF3L1, NIPSNAP1, NKAIN1, NLK, NME6, NME7, NNMT, NOS3, NOSTRIN, NOX3, NOX5, NPHP4, NPL, NPPA, NPPB,
NQO2, NR2F2, NRCAM, NRF1, NRIP3, NSMAF, NSMCE2, NSUN6, NT5DC4, NTF3, NTRK1, NUAK1, NUDT3, NUDT4, NUDT5, NUP210L, NUP43, NXF3, OAZ2, OAZ3, OBSCN, ODF1, OLFM2, OPA1, OPN1LW,
OR10V1, OR13A1, OR2C1, OR2V2, OR51B4, OR51T1, OR52A1, OR6B1, OR9Q1, ORAI2, ORAI3, OSBPL3, OSBPL5, OSBPL6, OSBPL9, OTUB1, OTUD3, OTUD5, OXA1L, OXNAD1, OXTR, P2RY2, P4HA2, PABPC1, PACSIN2,
PAF1, PALMD, PAQR9, PARD3B, PARD6B, PARVB, PCBD1, PCDH7, PCDH8, PCGF1, PCIF1, PCK1, PCMT1, PCSK6, PCSK7, PDCD4, PDCD6IP, PDCL3, PDE4DIP, PDE8A, PDIK1L, PDK1, PDP2, PDRG1, PDXK,
PDZD8, PDZK1IP1, PFKFB4, PGBD2, PGLYRP4, PHF2, PHKB, PHLDA1, PHTF2, PI16, PICALM, PID1, PIGC, PIGM, PIGV, PIK3AP1, PIK3C2A, PIK3R1, PIM1, PINX1, PIP4K2A, PIP5K1B, PISD, PITPNC1, PITX1,
PKP1, PLAC1, PLCB4, PLCG2, PLEKHA7, PLEKHG6, PLEKHM3, PLLP, PLS1, PLXNA1, PLXNA2, PLXNB3, PNMT, PNPLA8, PODXL, POLD4, POLL, POLM, POLR1A, POLR3B, POLR3E, POU2F1, POU3F1, PPA1, PPARD,
PPARGC1B, PPCDC, PPFIA4, PPIC, PPIF, PPM1H, PPOX, PPP1CB, PPP1R14C, PPP1R14D, PPP1R15A, PPP1R15B, PPP1R9B, PPP2R5A, PRDM1, PRDM8, PRG2, PRKAA1, PRKAB1, PRKCQ, PRMT3, PRPSAP1, PRR5, PRRG3, PSAP,
PSEN2, PSKH2, PSMB7, PSMC4, PSMD3, PSPH, PTAFR, PTCH1, PTDSS2, PTK2B, PTMS, PTP4A2, PTPN14, PTPN7, PTPRC, PTPRF, PTPRH, PTPRJ, PTTG1IP, PXN, PYCR2, QPCT, QSOX2, QTMAN, RAB11FIP1,
RAB11FIP4, RAB20, RAB21, RAB32, RAB33A, RAB33B, RAB3IL1, RAB42, RAB4A, RABEP2, RABGAP1L, RABGEF1, RAC2, RAD51AP2, RAI14, RANBP3L, RANBP9, RAP1GAP, RAPGEF2, RAPGEF5, RASGEF1B, RASGRP1, RASGRP4, RASSF10, RBM15,
RBM18, RBM19, RBM27, RBM38, RBM45, RCAN1, RCL1, RCSD1, RDH10, RELN, REM2, RERE, REXO1, RFK, RFT1, RFX1, RFX2, RGS18, RGS9, RHAG, RHBDD1, RHBDL2, RHOBTB1, RHOBTB3, RHOC,
RHOG, RHOH, RIC3, RILP, RIMS3, RINL, RIOK1, RLBP1, RMND5B, RNF10, RNF130, RNF139, RNF170, RNF182, RNF187, RNF217, RNF220, ROPN1L, ROR2, RORA, RPL10A, RPL6, RPP25, RPS9, RRAGC,
RREB1, RRP15, RSAD2, RTN4, RUNX1, RUNX1T1, RXRA, RYBP, RYR1, S100A11, S100Z, S1PR1, SACK1A, SAMD4A, SAMD9, SAMM50, SAMSN1, SATB2, SAXO6, SCAMP1, SCARA5, SCARB1, SCD, SCG3, SCGB1A1,
SCLY, SCMH1, SCML4, SCN10A, SDC3, SDC4, SDK2, SEC14L1, SEC14L4, SEC23IP, SECTM1, SELPLG, SERINC5, SERP2, SERPINB6, SERPINH1, SERTAD2, SESN2, SETMAR, SFMBT2, SFRP5, SGK1, SGMS1, SH2B3, SH2D4B,
SH3BGRL2, SH3BGRL3, SH3BP5, SH3GL1, SH3PXD2A, SHANK2, SIAE, SIAH2, SIGLEC12, SIGLEC6, SIRAL2, SKAP1, SKIL, SLAMF6, SLC12A7, SLC13A3, SLC14A1, SLC1A4, SLC1A5, SLC20A1, SLC22A13, SLC22A23, SLC25A24, SLC25A37, SLC25A4,
SLC25A42, SLC26A5, SLC29A1, SLC2A1, SLC30A10, SLC32A1, SLC35B4, SLC35F3, SLC36A1, SLC37A1, SLC38A8, SLC39A10, SLC39A8, SLC3A2, SLC40A1, SLC44A2, SLC45A1, SLC45A3, SLC4A1, SLC5A3, SLC6A19, SLC6A9, SLC7A11, SLC7A5, SLC7A8,
SLC9A1, SLC9A2, SLC9A8, SLCO2B1, SLFN14, SLMAP, SMAD3, SMAD6, SMAP2, SMARCA5, SMURF1, SMYD3, SNAI3, SND1, SNX11, SNX22, SNX27, SNX30, SNX5, SNX8, SORBS1, SORCS1, SORD, SOX21, SOX5,
SOX7, SP3, SP4, SP5, SPAG9, SPATA16, SPATA9, SPDEF, SPECC1, SPI1, SPINK4, SPINT2, SPMIP8, SPN, SPOCD1, SPRR2A, SPRY1, SPTA1, SPTAN1, SPTB, SPTBN1, SREBF2, SRP72, SSBP3, SSH1,
SSH2, SSR3, ST3GAL1, ST3GAL2, ST3GAL4, ST6GAL1, ST7, ST8SIA6, STAM, STBD1, STH, STIM1, STIM2, STK10, STK11, STK17B, STK3, STK31, STMN1, STOML1, STON2, STRN3, STT3B, STX1A, STXBP5,
STXBP6, SULT2A1, SULT2B1, SUPT4H1, SUSD1, SUV39H1, SYDE2, SYNJ2, SYNPO, SYNPO2L, SYPL1, SYT10, TAC1, TAL1, TAL2, TANC1, TANK, TAOK3, TARBP1, TAS2R41, TBC1D14, TBC1D2, TBC1D22B, TBC1D24, TBC1D5,
TBC1D7, TBL1X, TBL1XR1, TBL2, TBX18, TBX19, TBXAS1, TCP11L2, TEAD1, TEC, TES, TESC, TET3, TEX14, TEX2, TF, TFAP2B, TFDP2, TFR2, TFRC, TGFB2, TGFBR1, TGM1, TGM2, TGM3,
THADA, THBS1, THNSL2, THOC2, THRAP3, THRB, THUMPD1, TIAM2, TIMM10, TIMP3, TJP2, TLE3, TLE6, TLK1, TLN1, TM6SF1, TMBIM1, TMC5, TMC6, TMCC1, TMCC2, TMEM106B, TMEM107, TMEM120B, TMEM135,
TMEM14B, TMEM14C, TMEM158, TMEM161A, TMEM174, TMEM217, TMEM219, TMEM63B, TMEM87B, TMEM9, TMOD1, TMPRSS13, TNFAIP3, TNFAIP8, TNFRSF1A, TNFRSF1B, TNFSF10, TNFSF18, TNIK, TNIP1, TNNI2, TNR, TNRC18, TNRC6B, TNRC6C,
TOM1L1, TOMM20, TOR1B, TPD52L1, TPM4, TPPP, TRAF4, TRAK2, TRAP1, TRAPPC9, TRIB1, TRIB2, TRIM38, TRIM56, TRIM58, TRIM6-TRIM34, TRIM63, TRIM67, TRIO, TRMT11, TRPA1, TRPC3, TRPC4, TRPS1, TSHZ2,
TSKU, TSN, TSPAN1, TSPAN13, TSPAN17, TSPAN18, TSPAN32, TSPAN33, TSPAN5, TSPAN7, TSPAN8, TTC39A, TTLL7, TUBA1C, TUBB1, TUBB6, TUSC3, TUT1, TXNDC2, TXNDC5, TXNDC8, TYW1B, TYW2, UACA, UBAC1,
UBASH3A, UBE2E1, UBE2H, UBE2O, UBE2Q2, UBE2V1, UBN1, UBR3, UBR5, UBXN10, UCHL5, UCK2, UCP3, UIMC1, UNC5CL, UPP2, UROD, UROS, USF1, USP12, USP48, USP54, USP6NL, USP9X, UTP3,
UTRN, VAMP4, VAV2, VAV3, VIL1, VILL, VIPR2, VPS11, VPS13D, VPS37A, VPS37B, VPS53, VRK1, VSTM2L, VWA5A, VWCE, WDFY2, WDR20, WDR74, WDR75, WDR88, WEE1, WIPF1, WIPF3, WNK4,
WSB1, XCL2, XPR1, XTBD1, YIF1B, YPEL2, YPEL4, YWHAH, YWHAQ, YWHAZ, ZBED5, ZBTB16, ZBTB17, ZBTB38, ZBTB4, ZC3HAV1, ZCCHC7, ZDHHC14, ZDHHC7, ZFAT, ZFP36, ZFP36L1, ZFP36L2, ZFPM1, ZFPM2,
ZFYVE28, ZHX2, ZHX3, ZMAT4, ZMIZ1, ZMYND8, ZNF133, ZNF148, ZNF182, ZNF184, ZNF23, ZNF273, ZNF347, ZNF354A, ZNF354B, ZNF366, ZNF385B, ZNF398, ZNF445, ZNF451, ZNF474, ZNF488, ZNF518B, ZNF521, ZNF546,
ZNF609, ZNF622, ZNF669, ZNF670, ZNF683, ZNF684, ZNF692, ZNF696, ZNF703, ZNF709, ZNF76, ZNF77, ZNF787, ZNF79, ZNF792, ZNF823, ZNRF1, ZXDC

Set: GATA2 19941826 ChIP-Seq K562 Human
Study: PMID:19941826
